Organism: Xenopus tropicalis
Source: Gene Ontology annotations
Aspect: biological process
Evidence codes: IBA biological aspect of ancestor

Genes annotated directly (3):
- grin1: involved in, IBA
- grin3b: involved in, IBA
- dedd2 (death effector domain containing 2): involved in, IBA

GO term: ionotropic glutamate receptor signaling pathway
The series of molecular signals initiated by glutamate binding to a glutamate receptor on the surface of the target cell, followed by the movement of ions through a channel in the receptor complex, and ending with the regulation of a downstream cellular process, e.g. transcription.
Identifier: GO:0035235
Synonyms: ionotropic glutamate receptor signalling pathway
Parent terms: is a glutamate receptor signaling pathway; is a ligand-gated ion channel signaling pathway
